Organism: Homo sapiens
Source: Enrichr library Rummagene kinases
Set type: gene sets mined from supplementary tables of open-access papers
Resource: https://rummagene.com/

Genes (39):
FGF1, PSG9, CEACAM5, PSG7, BMP3, CABP1, RANBP3, POU5F1B, TRAF3, CEACAM7, PITX3, CEACAM1, NRG1, FOXE1, PTPRH, PSG4, CSH2, ADAM28, OR7A10, CSHL1, PSG3, CEACAM6, PSG1, PSG8, GGT2P,
CSH1, GGTLC2, GH2, OR7A17, TNFAIP8, GGT1, GGTLC3, SF1, GGTLC1, GH1, PSG6, GGT3P, POU5F1, CACNA1I

Set: PMC3470785-NIHMS377161-supplement-14.pdf-106-FGFR2 FGFR2
Study: PMC3470785
